Organism: Mus musculus
Source: Gene Ontology annotations
Aspect: biological process
Evidence codes: IEA electronic annotation; IMP mutant phenotype; ISO sequence orthology

Genes annotated directly (1):
- Arl8b (ADP-ribosylation factor-like 8B): involved in, IMP PMID:33157038; IEA; ISO

GO term: viral exocytosis
The exit of a fully formed virion particles from the host cell by exocytosis via a host vesicle.
Identifier: GO:0046754
Synonyms: viral egress by exocytosis
Parent terms: is a non-lytic viral release
